# abnormal maxilla morphology

Organism: Mus musculus (genes given as human orthologs)
Source: Harmonizome dataset MPO Gene-Phenotype Associations
Set type: phenotype
Association: gene-phenotype associations from phenotyping studies of knockout mice
Measurement: association by various assays depending on phenotype

any structural anomaly of the upper bony framework of the mouth where the superior teeth are held (Mammalian Phenotype Ontology, MP_0000455)

Genes (98):
- SIX1 (SIX homeobox 1)
- TFAP2A (transcription factor AP-2 alpha)
- FOXI3 (forkhead box I3)
- GLI3 (GLI family zinc finger 3)
- TIPARP (TCDD inducible poly(ADP-ribose) polymerase)
- OTX2 (orthodenticle homeobox 2)
- ROR2 (ROR family WNT receptor 2)
- FBLN1 (fibulin 1)
- KCNJ2 (potassium inwardly rectifying channel subfamily J member 2)
- MMP2 (matrix metallopeptidase 2)
- HAND2 (heart and neural crest derivatives expressed 2)
- EDNRB (endothelin receptor type B)
- PITX2 (paired like homeodomain 2)
- DKK1 (dickkopf Wnt signaling pathway inhibitor 1)
- SATB2 (SATB homeobox 2)
- CCND1 (cyclin D1)
- OSTM1 (osteoclastogenesis associated transmembrane protein 1)
- PAX6 (paired box 6)
- CASK (calcium/calmodulin dependent serine protein kinase)
- SCHIP1 (schwannomin interacting protein 1)
- SHH (sonic hedgehog signaling molecule)
- TCOF1 (treacle ribosome biogenesis factor 1)
- BRD4 (bromodomain containing 4)
- BNC2 (basonuclin zinc finger protein 2)
- WDR19 (WD repeat domain 19)
- HOXA3 (homeobox A3)
- ARID5B (AT-rich interaction domain 5B)
- FOXF2 (forkhead box F2)
- PAK1IP1 (PAK1 interacting protein 1)
- GJA1 (gap junction protein alpha 1)
- PKDCC (protein kinase domain containing, cytoplasmic)
- CBFB (core-binding factor subunit beta)
- SOX11 (SRY-box transcription factor 11)
- TRPS1 (transcriptional repressor GATA binding 1)
- FGFR3 (fibroblast growth factor receptor 3)
- LMNA (lamin A/C)
- CTNNB1 (catenin beta 1)
- FUZ (fuzzy planar cell polarity protein)
- MIR140 (microRNA 140)
- KDM4B (lysine demethylase 4B)
- IFT57 (intraflagellar transport 57)
- APAF1 (apoptotic peptidase activating factor 1)
- CREBBP (CREB binding lysine acetyltransferase)
- DLX6 (distal-less homeobox 6)
- GLI2 (GLI family zinc finger 2)
- SLC39A13 (solute carrier family 39 member 13)
- RYK (receptor like tyrosine kinase)
- ALX1 (ALX homeobox 1)
- GAS1 (growth arrest specific 1)
- LTBP3 (latent transforming growth factor beta binding protein 3)
- NABP2 (nucleic acid binding protein 2)
- PHEX (phosphate regulating endopeptidase X-linked)
- GSC (goosecoid homeobox)
- CHST11 (carbohydrate sulfotransferase 11)
- BMP7 (bone morphogenetic protein 7)
- MMP14 (matrix metallopeptidase 14)
- ZIC3 (Zic family zinc finger 3)
- COL1A1 (collagen type I alpha 1 chain)
- FGF9 (fibroblast growth factor 9)
- GAD1 (glutamate decarboxylase 1)
- FAM20C (FAM20C golgi associated secretory pathway kinase)
- ARSB (arylsulfatase B)
- MSX1 (msh homeobox 1)
- BCL11B (BCL11 transcription factor B)
- CTNNBIP1 (catenin beta interacting protein 1)
- KAT14 (lysine acetyltransferase 14)
- RPGRIP1L (RPGRIP1 like)
- PRRX1 (paired related homeobox 1)
- DLX5 (distal-less homeobox 5)
- SIRT1 (sirtuin 1)
- FGF18 (fibroblast growth factor 18)
- JAG2 (jagged canonical Notch ligand 2)
- YBX1 (Y-box binding protein 1)
- HRAS (HRas proto-oncogene, GTPase)
- EDNRA (endothelin receptor type A)
- RSPO2 (R-spondin 2)
- PRDM16 (PR/SET domain 16)
- DLG1 (discs large MAGUK scaffold protein 1)
- FOXC1 (forkhead box C1)
- PAX7 (paired box 7)
- ZIC5 (Zic family zinc finger 5)
- SH3PXD2B (SH3 and PX domains 2B)
- LTBP1 (latent transforming growth factor beta binding protein 1)
- MN1 (MN1 proto-oncogene, transcriptional regulator)
- NPR2 (natriuretic peptide receptor 2)
- DLX2 (distal-less homeobox 2)
- BMP5 (bone morphogenetic protein 5)
- ZEB1 (zinc finger E-box binding homeobox 1)
- COL2A1 (collagen type II alpha 1 chain)
- MKS1 (MKS transition zone complex subunit 1)
- SETD5 (SET domain containing 5)
- GLG1 (golgi glycoprotein 1)
- TGFB2 (transforming growth factor beta 2)
- EYA1 (EYA transcriptional coactivator and phosphatase 1)
- PAX9 (paired box 9)
- TP63 (tumor protein p63)
- FGFR2 (fibroblast growth factor receptor 2)
- CDON (cell adhesion associated, oncogene regulated)

Link: http://www.informatics.jax.org/searches/Phat.cgi?id=MP:0000455
